GO term: phosphoribosylformylglycinamidine cyclo-ligase activity
Species: Saccharomyces cerevisiae S288C
Database: Gene Ontology annotations
Description: Catalysis of the reaction: 2-(formamido)-N(1)-(5-phospho-D-ribosyl)acetamidine + ATP = 5-amino-1-(5-phospho-D-ribosyl)imidazole + ADP + 2 H+ + phosphate.
Identifier: GO:0004641
Parent terms: is a cyclo-ligase activity
Aspect: molecular function
Evidence codes: IBA biological aspect of ancestor; IEA electronic annotation; ISS sequence or structural similarity; RCA reviewed computational analysis

Genes annotated directly (1):
- ADE57 (bifunctional aminoimidazole ribotide synthase/glycinamide ribotide synthase): enables, IEA; ISS; IBA; RCA (part of purine nucleotide biosynthetic process; occurs in cytosol; has input 2-formamido-N(1)-(5-phospho-D-ribosyl)acetamidine; has input ATP(4-); has output 5-amino-1-(5-phosphonato-beta-D-ribosyl)imidazol-3-ium); 4 more
